Organism: Homo sapiens
Source: ChEA3 tissue library, ovary
Content: genes co-expressed with the factor in samples of this tissue

Co-expressed genes (300):
HPN, PBLD, ENTPD8, SLC28A1, SCGN, TM4SF5, COLEC11, SLC22A7, BHMT2, AMBP, ABCC6, FBXO31, SARDH, GCGR, TM4SF4, UNC5CL, RP5-966M1.6, ALDH4A1, AGXT, CYP4A11, ITIH1, CHRNA4, SLC25A47, SLC13A5, FTCD,
MAT1A, PCK1, TFR2, CYP27A1, GLTPD2, HSD17B2, PLA2G12B, GRTP1, HGFAC, CNGB1, ASPDH, KRT8P30, IL6R, ARSL, ANGPTL6, HAMP, AGFG2, PGLYRP2, CHRD, NR1H2, ITIH4, HPX, ALB, AOC4P, DBH,
CLEC4G, LDHD, SERPINA1, FGL1, ALG1L15P, ASGR1, VTN, UGT1A1, MYO7A, AGT, F2, SLC38A3, ARG1, A1BG, SERPINF2, ALDOB, AKR7A3, RP11-575G13.3, AKR7L, ADH1A, RP11-959F10.6, HRG, CYP8B1, CYP2D6, C8G,
SLC27A5, SYT5, PRODH2, ATP6V0CP3, RP11-399K21.5, ASIC4, STARD10, LY6G5C, APOA5, NR0B2, RP11-1042B17.1, AC104297.1, ZSWIM8, SERPINA6, BHMT, CD5L, CALY, CCR12P, HNRNPA1P58, CALCA, AC010240.3, RP11-481K16.2, TMPRSS6, C3P1, UCN3,
GNMT, OR7E126P, AC255093.1, OR6L2P, AC005154.7, GLYCTK, KB-1410C5.1, ATP2C2, BSN, ITIH3, UQCRHP1, APOH, SBK3, RP11-7G12.2, PROC, ASCL1, KLK12, KLRC3, MUC20P1, AC004022.8, ARHGEF10L, TEX13C, UGT1A5, A1CF, ADH1C,
RBP4, APOC3, ASGR2, HAAO, AC114812.5, KHK, MUC13, CPN1, ACOX2, TMEM31, MOGAT2, GLS2, ATF5, RP11-500M8.6, FDPSP3, KRT17P8, AC114755.3, HSD17B6, UGT1A4, MYZAP, GC, SERPINA11, CEACAM1, OR52Y1P, FEV,
SERPIND1, C8B, ATP7A, APOA2, ARL2BPP7, AHSG, CYP2E1, TMEM176B, CCDC200, CTD-2301A4.1, RP11-281B1.2, RP11-295K3.1, SLC6A1, RP11-592N21.1, GOLGA8T, AGMAT, TAT, TPPP2, TMEM278, RP11-162P23.2, LRG1, SLC43A1, RP11-666O2.4, UGT1A3, GPT,
LRP5L, TOX3, SLC30A10, ORM1, MSRB1, BCL2L15, TTR, HNF4A, RBMXP2, FGA, ACSM2A, REEP6, APOB, SERPINA3, UPB1, CYP2C9, RP11-722G7.1, SLC2A2, ASLP1, RP11-93O17.2, CELF3, GNAT1, OR51F3P, FGG, SLC10A1,
OR2A25, SIGLEC17P, SLC22A17, CRYBA2, FUOM, GPR142, OIT3, FAM219B, HPR, C8A, CDHR5, APOF, INHBC, IGFALS, SORD, CTC-250P20.1, KNG1, IHH, IFITM10, BCRP1, ADRB1, CRP, RP11-67H24.1, C4BPA, RP1-203C2.2,
RP11-278L15.6, ADH4, PPARA, GS1-164F24.1, RPUSD1, KRTAP2-4, ALDH2, TST, IL34, MEAK7, SLC22A1, RP11-583F24.6, NXNP1, TF, SRD5A2, CTD-2651B20.5, L3MBTL2, SERPINA4, RP11-313I2.13, ADH1B, RP1-209B9.2, CDH17, PTCHD3P3, SULT2A1, KIF12,
NINJ2, FGFR3P5, TIPE2, HERC2P5, G6PC1, SERPINA9, APOC2, MLXIPL, CRY2, RP11-776A13.2, AKR1D1, APBA1, C2CD4A, CDON, GDF2, APOA1, SGSM1, ADAMTS13, FBXL20, CYP2C8, INSM1, ACADS, LBP, CHDH, MRPL43,
CH507-236L23.5, MT1G, KCNH6, GBP7, IQSEC1, CYP2A6, RP11-271K11.1, MST1P2, RP11-312B18.1, LECT2, BAAT, HLA-K, MTND4P20, CTBP2P5, RP13-1032I1.10, UGT2B4, ERN1, HERC2P8, C10orf71, LCAT, HPD, RP11-307N16.6, DDX53, F12, FAM163B

Transcription factor: HNF1A (HNF1 homeobox A)
